GO term: periplasmic space
Species: Escherichia coli K-12
Database: Gene Ontology annotations
Description: The region between the inner (cytoplasmic) and outer membrane (Gram-negative Bacteria) or cytoplasmic membrane and cell wall (Fungi and Gram-positive Bacteria).
Identifier: GO:0042597
Synonyms: periplasm
Parent terms: is a cellular anatomical structure; part of extracellular region
Child terms with annotated genes: outer membrane-bounded periplasmic space (205)
Aspect: cellular component
Evidence codes: EXP inferred from experiment; IBA biological aspect of ancestor; IDA direct assay; IEA electronic annotation; IMP mutant phenotype; ISM sequence model; ISS sequence or structural similarity; NAS non-traceable author statement

Genes annotated directly (70):
- amiA (N-acetylmuramoyl-L-alanine amidase A): located in, IDA PMID:12787347; IEA
- amiC (N-acetylmuramoyl-L-alanine amidase C): located in, IDA PMID:12787347; IEA
- ampC (beta-lactamase): located in, NAS PMID:6795623; IEA
- appA (periplasmic phosphoanhydride phosphatase/multiple inositol-polyphosphate phosphatase): located in, EXP PMID:10696472; EXP PMID:1429631; EXP PMID:8387749; EXP PMID:8407904; 1 more
- argT (lysine/arginine/ornithine ABC transporter periplasmic binding protein): located in, ISS; IEA
- artI (putative ABC transporter periplasmic binding protein ArtI): located in, IDA PMID:8801422; IEA
- artJ (L-arginine ABC transporter periplasmic binding protein): located in, IDA PMID:8801422; IEA
- bglX (putative periplasmic glycoside hydrolase): located in, IDA PMID:8757730; IEA
- btuE (thioredoxin/glutathione peroxidase BtuE): located in, IDA PMID:3528128; IEA
- btuF (vitamin B12 ABC transporter periplasmic binding protein): located in, IDA PMID:11790740; IEA
- cpoB (cell division coordinator CpoB): located in, EXP PMID:8763928; IEA
- cpxP (periplasmic protein CpxP): located in, EXP PMID:25207645; EXP PMID:9473036; IEA
- cueO (multicopper oxidase CueO): located in, EXP PMID:10766774; EXP PMID:11399769; IDA PMID:11527384; EXP PMID:27129241; 1 more
- cusF (copper/silver export system periplasmic binding protein): located in, IMP PMID:12813074; IEA
- dacB (peptidoglycan DD-endopeptidase DacB): located in, IDA PMID:2040429; IEA
- dcrB (periplasmic bacteriophage sensitivity protein DcrB): located in, IDA PMID:8752353
- degP (periplasmic serine endoprotease DegP): is active in, IBA | located in, IEA
- degQ (periplasmic serine endoprotease): is active in, IBA | located in, IDA PMID:8576051; IEA
- dppA (dipeptide ABC transporter periplasmic binding protein): located in, EXP PMID:1702779; IEA
- dsbC (protein disulfide isomerase DsbC): located in, IDA PMID:8168498; IEA
- efeB (heme-containing peroxidase/deferrochelatase): located in, IDA PMID:16551627; IEA
- envC (murein hydrolase activator EnvC): located in, IDA PMID:15165230; IMP PMID:15165230; IEA
- fecB (ferric citrate ABC transporter periplasmic binding protein): located in, EXP PMID:2651410; EXP PMID:2836368; IEA
- fepB (ferric enterobactin ABC transporter periplasmic binding protein): located in, EXP PMID:10986237; EXP PMID:3011753; IEA
- fhuD (Fe(3(+)) hydroxamate ABC transporter periplasmic binding protein): located in, EXP PMID:17218314; IEA
- fklB (peptidyl-prolyl cis-trans isomerase FklB): located in, EXP PMID:7610040; EXP PMID:8703024; IEA
- ggt (glutathione hydrolase proenzyme): located in, EXP PMID:1360205; EXP PMID:2877974; IDA PMID:2877975; IEA
- glpQ (glycerophosphoryl diester phosphodiesterase GlpQ): is active in, IBA | located in, EXP PMID:2829735; IDA PMID:770459; IEA
- gltI (glutamate/aspartate ABC transporter periplasmic binding protein): located in, EXP PMID:1091635; IEA
- hisJ (histidine ABC transporter periplasmic binding protein): located in, ISS; IEA
- hokC (small toxic polypeptide HokC): located in, IDA PMID:1943700
- lptA (lipopolysaccharide transport system protein LptA): located in, IDA PMID:17056748; IEA
- malE (maltose ABC transporter periplasmic binding protein): located in, IDA PMID:15117946; IDA PMID:2002054; EXP PMID:4215651; IEA
- malS (alpha-amylase): located in, IDA PMID:3005273; IEA
- modA (molybdate ABC transporter periplasmic binding protein): located in, EXP PMID:8409926; EXP PMID:8576221; EXP PMID:9545596; IEA
- mppA (murein tripeptide ABC transporter periplasmic binding protein): located in, IDA PMID:9495761; IEA
- nanM (N-acetylneuraminate mutarotase): located in, EXP PMID:18063573; IEA
- napA (periplasmic nitrate reductase subunit NapA): located in, EXP PMID:10234835; IDA PMID:10548535; IDA PMID:8830238; IEA
- napB (periplasmic nitrate reductase cytochrome c550 protein): located in, IDA PMID:10548535; IEA
- napG (ferredoxin-type protein NapG): located in, EXP PMID:14674886; IEA
- nikA (Ni(2(+)) ABC transporter periplasmic binding protein): located in, IDA PMID:7867647; IEA
- nrfA (cytochrome c552 nitrite reductase): located in, EXP PMID:11863430; EXP PMID:7934939; EXP PMID:9593308; IEA
- oppA (oligopeptide ABC transporter periplasmic binding protein): located in, EXP PMID:2187863; EXP PMID:21983341; IEA
- paoA (aldehyde dehydrogenase, Fe-S subunit): is active in, IBA | located in, NAS PMID:19368556; IEA
- paoB (aldehyde dehydrogenase, FAD-binding Fe-S subunit): located in, NAS PMID:19368556; IEA
- paoC (aldehyde dehydrogenase, molybdenum cofactor-binding subunit): located in, NAS PMID:19368556; IEA
- phoA (alkaline phosphatase): is active in, IBA | located in, IDA PMID:14269305; IEA
- potD (spermidine preferential ABC transporter periplasmic binding protein): located in, EXP PMID:1939142; IEA
- potF (putrescine ABC transporter periplasmic binding protein): located in, EXP PMID:8416922; IEA
- ppiA (peptidyl-prolyl cis-trans isomerase A): located in, EXP PMID:2190212; IDA PMID:8985185; IEA
- proX (glycine betaine ABC transporter periplasmic binding protein ProX): located in, EXP PMID:3305496; EXP PMID:7898450; IEA
- pspE (thiosulfate sulfurtransferase PspE): located in, IDA PMID:1324873; IEA
- rbsB (ribose ABC transporter periplasmic binding protein): located in, EXP PMID:1583688; IEA
- rseB (anti-sigma factor stabilizing protein RseB): located in, EXP PMID:9159522; EXP PMID:9159523; IEA
- sodC (superoxide dismutase (Cu-Zn)): is active in, IBA | located in, EXP PMID:7589534; IDA PMID:7786035; IDA PMID:8791100; IEA
- speA (biosynthetic arginine decarboxylase): located in, EXP PMID:2198270; IEA
- spy (ATP-independent periplasmic chaperone): located in, EXP PMID:21317898; EXP PMID:9068658; EXP PMID:9694902; IEA
- tesA (multifunctional acyl-CoA thioesterase I and protease I and lysophospholipase L1): located in, EXP PMID:8098033; EXP PMID:8432696; IEA
- thiB (thiamine ABC transporter periplasmic binding protein): located in, EXP PMID:12182833; IEA
- tolB (Tol-Pal system periplasmic protein TolB): located in, EXP PMID:2687247; IDA PMID:7929011; IEA
- torZ (trimethylamine N-oxide reductase 2): located in, EXP PMID:11004177; IEA
- tpx (lipid hydroperoxide peroxidase): located in, EXP PMID:7499381; IEA
- tynA (copper-containing amine oxidase): located in, IDA PMID:1334402; IEA
- ugpB (sn-glycerol 3-phosphate ABC transporter periplasmic binding protein): located in, EXP PMID:32882062; IEA
- ydcS (putative ABC transporter periplasmic binding protein/polyhydroxybutyrate synthase): located in, EXP PMID:18640095; IEA
- yebY (DUF2511 domain-containing protein YebY): located in, EXP PMID:34822841; IEA
- yjcS (linear primary-alkylsulfatase): located in, EXP PMID:25066955; IEA
- ytfQ (galactofuranose ABC transporter periplasmic binding protein): located in, EXP PMID:19744923; IEA
- znuA (Zn(2(+)) ABC transporter periplasmic binding protein): located in, ISS; IEA; ISM PMID:9680209
- zraP (signaling pathway modulator ZraP): located in, EXP PMID:9694902; IEA

Genes annotated directly: located in, IEA (115):
- Ag43
- agp (glucose-1-phosphatase)
- ais (putative lipopolysaccharide core heptose(II)-phosphate phosphatase)
- alsB (D-allose ABC transporter periplasmic binding protein)
- amiB (N-acetylmuramoyl-L-alanine amidase B)
- ansB (L-asparaginase 2)
- aphA (acid phosphatase/phosphotransferase)
- araF (arabinose ABC transporter periplasmic binding protein)
- aslA (putative sulfatase AslA)
- asr (periplasmic chaperone Asr)
- bepA (beta-barrel assembly-enhancing protease)
- BipP
- chiA (endochitinase)
- cpdB (2',3'-cyclic-nucleotide 2'-phosphodiesterase/3'-nucleotidase)
- csgC (curlin chaperone)
- cysP (thiosulfate/sulfate ABC transporter periplasmic binding protein CysP)
- ddpA (putative D,D-dipeptide ABC transporter periplasmic binding protein)
- degS (serine endoprotease)
- dsbA (thiol:disulfide oxidoreductase DsbA)
- dsbG (protein sulfenic acid reductase and chaperone DsbG)
- eco (serine protease inhibitor ecotin)
- efeO (Fe(2(+)) transport system protein EfeO)
- elfD (putative fimbrial chaperone ElfD)
- endA (DNA-specific endonuclease I)
- fdnG (formate dehydrogenase N subunit alpha)
- fdoG (formate dehydrogenase O subunit alpha)
- fimC (type 1 fimbriae periplasmic chaperone)
- fkpA (peptidyl-prolyl cis-trans isomerase/OMP chaperone FkpA)
- flgA (flagellar basal body P-ring formation protein FlgA)
- flgI (flagellar P-ring protein)
- flgJ (putative peptidoglycan hydrolase FlgJ)
- ftsP (cell division protein FtsP)
- glnH (L-glutamine ABC transporter periplasmic binding protein)
- gsiB (glutathione ABC transporter periplasmic binding protein)
- hdeA (periplasmic acid stress chaperone HdeA)
- hdeB (periplasmic acid stress chaperone HdeB)
- hiuH (hydroxyisourate hydrolase/transthyretin-related protein)
- hlyE (hemolysin E)
- hybA (hydrogenase 2)
- hybO (hydrogenase 2 small subunit)
- ivy (periplasmic chaperone, inhibitor of vertebrate C-type lysozyme)
- ldtA (L,D-transpeptidase LdtA)
- ldtB (L,D-transpeptidase LdtB)
- ldtC (L,D-transpeptidase LdtC)
- ldtE (L,D-transpeptidase LdtE)
- livJ (branched chain amino acid/phenylalanine ABC transporter periplasmic binding protein)
- livK (L-leucine/L-phenylalanine ABC transporter periplasmic binding protein)
- lolA (outer membrane lipoprotein carrier protein)
- lpoA (outer membrane lipoprotein - activator of MrcA activity)
- lsrB (Autoinducer-2 ABC transporter periplasmic binding protein)
- malM (maltose regulon periplasmic protein)
- mcbA (DUF1471 domain-containing protein McbA)
- mepA (peptidoglycan DD-endopeptidase/peptidoglycan LD-endopeptidase)
- mglB (D-galactose/methyl-galactoside ABC transporter periplasmic binding protein)
- mlaC (intermembrane phospholipid transport system - periplasmic binding protein)
- msrP (protein-L-methionine sulfoxide reductase catalytic subunit MsrP)
- nanS (N-acetyl-9-O-acetylneuraminate esterase)
- nrfB (periplasmic nitrite reductase penta-heme c-type cytochrome)
- nrfF (putative formate-dependent nitrite reductase complex subunit NrfF)
- opgD (glucans biosynthesis protein D)
- opgG (osmoregulated periplasmic glucans biosynthesis protein G)
- osmF (glycine betaine ABC transporter periplasmic binding protein OsmF)
- osmY (osmotically inducible protein Y)
- pbpG (peptidoglycan DD-endopeptidase PbpG)
- phnD (phosphonate/phosphate ABC transporter periplasmic binding protein)
- pliG (inhibitor of g-type lysozyme)
- pstS (phosphate ABC transporter periplasmic binding protein)
- ptrA (protease 3)
- rclB (hypochlorite stress response protein RclB)
- rcnB (periplasmic protein involved in Ni/Co export)
- rna (RNase I)
- sapA (putative periplasmic binding protein SapA)
- sbp (sulfate/thiosulfate ABC transporter periplasmic binding protein Sbp)
- secM (SecA translation regulator)
- sfmC (putative fimbrial chaperone SfmC)
- skp (periplasmic chaperone Skp)
- slt (soluble lytic murein transglycosylase)
- ssuA (aliphatic sulfonate ABC transporter periplasmic binding protein)
- surA (chaperone SurA)
- tauA (taurine ABC transporter periplasmic binding protein)
- tcyJ (cystine ABC transporter periplasmic binding protein)
- torA (trimethylamine N-oxide reductase 1)
- torT (periplasmic trimethylamine-N-oxide binding protein)
- treA (periplasmic trehalase)
- ushA (5'-nucleotidase/UDP-sugar hydrolase)
- xylF (xylose ABC transporter periplasmic binding protein)
- yadV (putative fimbrial chaperone YadV)
- yahO (DUF1471 domain-containing protein YahO)
- ybcL (periplasmic protein YbcL)
- ybgP (putative fimbrial chaperone YbgP)
- ybhG (HlyD_D23 family protein YbhG)
- ybiJ (DUF1471 domain-containing protein YbiJ)
- ycbF (putative fimbrial chaperone YcbF)
- yceI (protein YceI)
- ychO (putative invasin YchO)
- ydbL (DUF1318 domain-containing protein YdbL)
- yehC (putative fimbrial chaperone YehC)
- yejA (oligopeptide ABC transporter periplasmic binding protein YejA)
- yfaL (putative autotransporter adhesin YfaL)
- yfcS (putative fimbrial chaperone YfcS)
- yfiR (DUF4154 domain-containing protein YfiR)
- ygiS (putative deoxycholate binding periplasmic protein)
- ygiW (BOF family protein YgiW)
- yhcA (putative fimbrial chaperone YhcA)
- yhcN (DUF1471 domain-containing stress-induced protein YhcN)
- yiaO (2,3-diketo-L-gulonate:Na(+) symporter - periplasmic binding protein)
- yjfN (protease activator YjfN)
- yjfY (DUF1471 domain-containing protein YjfY)
- ynjE (molybdopterin synthase sulfurtransferase)
- yobA (copper-binding protein)
- yphF (putative ABC transporter periplasmic binding protein YphF)
- yqiH (putative fimbrial chaperone YqiH)
- yraI (putative fimbrial chaperone YraI)
- ytfJ (PF09695 family protein YtfJ)
- zinT (metal-binding protein ZinT)

Complexes and other annotated entities (2):
- NapAB nitrate reductase complex: located in, IDA PMID:10548535
- PaoABC periplasmic aldehyde oxidoreductase: located in, NAS PMID:19368556

Further genes annotated to more specific terms (70):
acrA, bisC, ccmG, csgG, csgI, cusB, cusS, dacA, dacC, dcp, dcuS, dmsA, dpiB, emrA, envZ, evgS, fliF, gcd, glrK, gltF, hyaB, iap, kdpD, letB, lnt,
lolB, lolC, lpp, lptC, marB, mepK, metQ, mltA, mltB, mltC, mltG, mrcA, mrdA, mreC, narX, ompA, PBP1Balpha, pbpC, pdeB, pdeC, pdeD, pdeG, pdeN, pqiB, pqiC,
pqqL, prc, qseG, rcsC, rcsF, sanA, tonB, torC, ybaV, ybhB, ycjN, ydeN, ydhX, yfiH, yliI, ymgD, yncE, ynfE, ynfF, ynjB
